# G protein-coupled serotonin receptor binding (GO:0031821)

Organism: Homo sapiens
Source: miEAA, GO Annotations indirect mature

microRNAs (16):
hsa-miR-1-3p hsa-miR-186-5p hsa-miR-320a-3p hsa-miR-320c hsa-miR-320d hsa-miR-329-3p hsa-miR-362-3p hsa-miR-3941 hsa-miR-409-5p hsa-miR-466 hsa-miR-4672 hsa-miR-4719 hsa-miR-603 hsa-miR-676-5p hsa-miR-8485 hsa-miR-9-3p
